Organism: Homo sapiens
Source: Harmonizome dataset DisGeNET Gene-Disease Associations
Set type: disease
Association: gene-disease associations curated from genetic association studies
Measurement: genetic association by data aggregation from genome-wide association and other genetic association studies

Genes (293):
RRAS, SRSF2, SRF, PPARA, ARID1A, ESR1, CDC42, HNRNPA1, IFNA1, ABCB1, NUPR1, VTN, TP53I3, STAT3, EEF1A1, CIRBP, RPS14, G0S2, NOTCH1, MLH1, TYMS, STAT5A, PGR, AQP1, ITGAM,
EMD, GAPDH, ID3, CDK2, MDH2, CSF3, IFNA13, SMARCAL1, IFNA17, EFEMP1, RCN1, PLK2, CCDC6, PGAM1, CAPZB, EPHB1, TG, CHGB, RET, ZEB1, MAP3K1, GATA3, EMSY, GDA, S100A6,
NFKBIA, PPP2R1A, PTGS1, PTGS2, TMED10, ESR2, MRO, S1PR1, HBA1, HIF1A, RPL6, PTN, SCD, SNRPD3, LY96, CCL22, MAP1LC3A, MET, SNCG, MSH2, PDLIM7, LIN7A, FURIN, TUBB2B, GNAI2,
PIK3R1, EGR1, SELENOP, PEBP1, CASK, BRCA2, SLC12A2, ALPK2, VIM, TET2, NQO1, MERTK, MSLN, VHL, ENO1, MT-CO1, RASA1, PTBP1, THRSP, CD1D, CDKN2A, TLR4, BASP1, NDN, GPLD1,
SPINT2, CD274, BRCA1, EPCAM, CDH1, UVRAG, EPHX1, TKT, MAPK3, CADM1, SERPINB5, ARID1B, SMARCA4, ANXA4, MRC2, MIF, IL18, ATOH1, IFNA2, EGFR, CLDN4, KRT71, SCARB1, CDKN1A, LPAR1,
RHOA, RPL3, BCL2, RB1, LPL, AQP3, GATM, FBXW7, LSR, PRLR, DBI, TERT, IL6ST, HHEX, AQP4, PADI4, DNMT1, TP53, OXT, BCL2L1, MSH6, ANGPTL4, ACSL1, PTGES3, GGT1,
TPM3, F9, YWHAZ, FABP4, HSP90AA1, ITGB2, MUC1, MUC16, TAS2R38, PDGFA, ID4, VEGFA, PSMB9, TIE1, ERBB2, MT-CO2, SMUG1, B2M, PMS2, IL22RA1, PHB1, CSN2, ADGRE5, CORO1A, TTF1,
CDK4, ADCY5, SOD2, UCP2, SMARCA1, POLE, MPZL1, HMGA2, PTEN, CCNH, GSTT1, SLC25A10, H3-3B, TGFB1, TSHR, NSMF, MGP, ACKR3, CDS1, BNIP3, TFF1, ABCA5, IDH1, ACTN4, NKX2-1,
RASGRF2, RAN, LMNA, CSF2, IFNG, NPC1, EZR, MYC, TSC22D1, KITLG, SCGB3A1, GSS, URI1, COL5A1, BRAF, RPE65, STMN1, AKR1B10, PCNA, VAMP8, TMEM37, ACTB, NUTM1, IDH2, PTCH1,
SMARCB1, CTNNB1, ACTG1, DPYD, KYAT1, DUSP1, PIK3CA, ADGRE2, CDX2, INSIG1, TRPS1, PAX8, GRP, SSTR4, DUSP6, MSN, RBP4, FHIT, CDK5R1, NCOA4, SMARCA2, CNN3, PPARD, TPT1, NRAS,
TGFBR2, FOSL1, CKAP4, CYLD, KRT5, KRAS, SEMG1, TP63, DES, RBP1, MUC2, CCND1, CD163, DNMT3B, UBE2I, CDKN1C, GPC3, PLAUR, ANXA1, ATP7B, GSTP1, SGK1, FN1, SOX9, TYMP,
XDH, PRDX2, TLE4, PKM, CSN3, SLC12A9, ALCAM, MAP1LC3B, LGALS7, PSME1, ATM, EIF5A, TF, SPARC, PSMA4, HRAS, IL10, ATP5IF1

Gene list: Carcinoma
A type of malignant cancer that arises from epithelial cells tending to infiltrate the surrounding tissues and give rise to metastases. (Experimental Factor Ontology, EFO_0000313)
Link: https://www.disgenet.org/browser/0/1/0/C1377904
